Organism: Schizosaccharomyces pombe
Source: Gene Ontology annotations
Aspect: molecular function
Evidence codes: IBA biological aspect of ancestor; ISM sequence model

Genes annotated directly (3):
- SPOM_SPBC800.11 (inosine-uridine-preferring nucleoside hydrolase): enables, IBA; ISM
- urh1 (uridine ribohydrolase): enables, IBA
- urh2 (uridine ribohydrolase): enables, IBA

Further genes annotated to more specific terms (1):
qng1

GO term: purine nucleosidase activity
Catalysis of the reaction: a N-D-ribosylpurine + H2O = a purine + D-ribose.
Identifier: GO:0008477
Synonyms: purine nucleosidase reaction
Parent terms: is a hydrolase activity, hydrolyzing N-glycosyl compounds
Child terms with annotated genes: queuosine nucleosidase activity (1)
